Organism: Rattus norvegicus
Source: Gene Ontology annotations
Aspect: biological process
Evidence codes: IBA biological aspect of ancestor

Genes annotated directly (1):
- Tdrd12 (tudor domain containing 12): involved in, IBA

Further genes annotated to more specific terms (3):
- Stra8 (stimulated by retinoic acid 8)
- Ing2 (inhibitor of growth family, member 2)
- Etv5 (ETS variant transcription factor 5)

GO term: germ-line stem cell division
The self-renewing division of a germline stem cell to produce a daughter stem cell and a daughter germ cell, which will divide to form the gametes.
Identifier: GO:0042078
Synonyms: germ-line stem cell renewal
Parent terms: is a stem cell division; part of germ cell development
Child terms with annotated genes: germline stem cell asymmetric division (3)
